# PMC7021580 F3

Organism: Homo sapiens
Source: Enrichr library PFOCR Pathways 2023
Set type: genes read from a pathway figure of a published paper
Resource: https://pfocr.wikipathways.org/

Genes (11):
EGF, EGFR, ELK1, MED12, TGFBR1, CARM1, SMAD3, SMAD2, MED23, SMAD4, CDH2

Study: PMC7021580
